Recurrent Staphylococcus aureus infection
Homo sapiens, Human Phenotype Ontology gene annotations

Increased susceptibility to Staphylococcus aureus infections as manifested by recurrent episodes of Staphylococcus aureus infection.

Identifier: HP:0002726
Synonyms: Staphylococcus aureus infections, recurrent
Parent terms: is a Recurrent staphylococcal infections; is a Unusual Staphylococcus aureus infection

Genes with this phenotype in their diseases (33):
- MIF (macrophage migration inhibitory factor): Cystic fibrosis (ORPHA:586, occasional)
- PGM3 (phosphoglucomutase 3): immunodeficiency 23 (OMIM:615816, 8/9)
- RFXANK (regulatory factor X associated ankyrin containing protein): Immunodeficiency by defective expression of MHC class II (ORPHA:572, frequent)
- CEACAM6 (CEA cell adhesion molecule 6): Cystic fibrosis (ORPHA:586, occasional)
- NCF1 (neutrophil cytosolic factor 1): granulomatous disease, chronic, autosomal recessive, cytochrome b-positive, type 1 (OMIM:233700)
- DCTN4 (dynactin subunit 4): Cystic fibrosis (ORPHA:586, occasional)
- EDNRA (endothelin receptor type A): Cystic fibrosis (ORPHA:586, occasional)
- SLC6A14 (solute carrier family 6 member 14): Cystic fibrosis (ORPHA:586, occasional)
- CYBB (cytochrome b-245 beta chain): granulomatous disease, chronic, X-linked (OMIM:306400)
- SLC26A9 (solute carrier family 26 member 9): Cystic fibrosis (ORPHA:586, occasional)
- RFX5 (regulatory factor X5): Immunodeficiency by defective expression of MHC class II (ORPHA:572, frequent)
- SLC11A1 (solute carrier family 11 member 1): Cystic fibrosis (ORPHA:586, occasional)
- CIITA (class II major histocompatibility complex transactivator): Immunodeficiency by defective expression of MHC class II (ORPHA:572, frequent)
- IL17RA (interleukin 17 receptor A): immunodeficiency 51 (OMIM:613953, 1/1)
- FOXN1 (forkhead box N1): T-cell immunodeficiency with thymic aplasia (ORPHA:83471, occasional)
- FCN3 (ficolin 3): immunodeficiency due to ficolin3 deficiency (OMIM:613860, 1/2)
- HFE (homeostatic iron regulator): Cystic fibrosis (ORPHA:586, occasional)
- SLC9A3 (solute carrier family 9 member A3): Cystic fibrosis (ORPHA:586, occasional)
- TGFB1 (transforming growth factor beta 1): Cystic fibrosis (ORPHA:586, occasional)
- GSTM3 (glutathione S-transferase mu 3): Cystic fibrosis (ORPHA:586, occasional)
- RFXAP (regulatory factor X associated protein): Immunodeficiency by defective expression of MHC class II (ORPHA:572, frequent)
- CFTR (CF transmembrane conductance regulator): Cystic fibrosis (ORPHA:586, occasional)
- STAT3 (signal transducer and activator of transcription 3): hyper-IgE recurrent infection syndrome 1, autosomal dominant (OMIM:147060); Autosomal dominant hyper-IgE syndrome due to STAT3 deficiency (ORPHA:2314, frequent)
- NTRK1 (neurotrophic receptor tyrosine kinase 1): Hereditary sensory and autonomic neuropathy type 4 (ORPHA:642, very frequent)
- HMOX1 (heme oxygenase 1): Cystic fibrosis (ORPHA:586, occasional)
- NCF2 (neutrophil cytosolic factor 2): granulomatous disease, chronic, autosomal recessive, cytochrome b-positive, type 2 (OMIM:233710)
- SERPINA1 (serpin family A member 1): Cystic fibrosis (ORPHA:586, occasional)
- CEACAM3 (CEA cell adhesion molecule 3): Cystic fibrosis (ORPHA:586, occasional)
- GCLC (glutamate-cysteine ligase catalytic subunit): Cystic fibrosis (ORPHA:586, occasional)
- STX1A (syntaxin 1A): Cystic fibrosis (ORPHA:586, occasional)
- CLCA4 (chloride channel accessory 4): Cystic fibrosis (ORPHA:586, occasional)
- CYBA (cytochrome b-245 alpha chain): granulomatous disease, chronic, autosomal recessive, cytochrome b-negative (OMIM:233690)
- KCNN4 (potassium calcium-activated channel subfamily N member 4): Cystic fibrosis (ORPHA:586, occasional)
